Organism: Homo sapiens
Source: Harmonizome dataset GeneRIF Biological Term Annotations
Set type: biological term
Association: gene-biological term associations from literature-supported statements describing functions of genes
Measurement: association by literature curation

Genes (22):
ELAVL1, DMPK, SECISBP2, SRSF3, PRKCA, BIRC5, CD9, PRKCB, EGFR, INSR, CELF1, ALB, MAPK9, CEBPB, MAPT, CDKN1A, MBNL1, OCLN, CDKN1B, MYOG, CELF2, CCND3

Set: cugbp1
